# endoplasmic reticulum lumen (GO:0005788) (part 1 of 2)

Organism: Homo sapiens
Source: miEAA, GO Annotations indirect mature

microRNAs (1937):
hsa-miR-4758-5p, hsa-miR-642a-5p, hsa-miR-3142, hsa-miR-3650, hsa-miR-6894-5p, hsa-miR-3691-3p, hsa-miR-4293, hsa-miR-6772-5p, hsa-miR-1244, hsa-miR-659-5p, hsa-miR-4776-5p, hsa-miR-34b-5p, hsa-miR-493-5p, hsa-miR-515-3p, hsa-miR-548aj-3p, hsa-miR-433-3p, hsa-miR-4510, hsa-miR-6512-5p, hsa-miR-30d-5p, hsa-miR-5698, hsa-miR-593-5p, hsa-miR-106a-5p, hsa-miR-3619-5p, hsa-miR-506-3p, hsa-miR-6885-5p,
hsa-miR-3135b, hsa-miR-4495, hsa-miR-34a-3p, hsa-miR-376a-2-5p, hsa-miR-548ac, hsa-miR-6773-3p, hsa-miR-5582-5p, hsa-miR-1270, hsa-miR-548f-5p, hsa-miR-149-5p, hsa-miR-6742-3p, hsa-let-7c-5p, hsa-miR-421, hsa-miR-365a-3p, hsa-miR-378c, hsa-miR-4494, hsa-miR-4693-5p, hsa-miR-4769-3p, hsa-miR-4279, hsa-miR-4444, hsa-miR-135a-3p, hsa-miR-5693, hsa-miR-493-3p, hsa-miR-373-5p, hsa-miR-26a-5p,
hsa-miR-19b-2-5p, hsa-let-7e-5p, hsa-miR-5189-3p, hsa-miR-764, hsa-miR-3157-3p, hsa-miR-6879-5p, hsa-miR-539-3p, hsa-miR-222-5p, hsa-miR-4471, hsa-miR-7109-5p, hsa-miR-5688, hsa-miR-197-3p, hsa-miR-7703, hsa-miR-6515-3p, hsa-miR-214-5p, hsa-miR-5589-3p, hsa-miR-6875-5p, hsa-miR-4724-3p, hsa-miR-4655-5p, hsa-miR-1234-3p, hsa-miR-550b-3p, hsa-miR-6779-5p, hsa-miR-3616-5p, hsa-miR-494-3p, hsa-miR-650,
hsa-miR-4797-3p, hsa-miR-195-3p, hsa-miR-4750-3p, hsa-miR-378i, hsa-miR-4253, hsa-miR-4490, hsa-miR-1537-3p, hsa-miR-183-3p, hsa-miR-3182, hsa-miR-548t-3p, hsa-miR-210-5p, hsa-miR-802, hsa-miR-4482-3p, hsa-miR-450b-3p, hsa-miR-3127-3p, hsa-miR-4640-5p, hsa-miR-888-5p, hsa-miR-7106-5p, hsa-miR-4276, hsa-miR-4303, hsa-miR-6819-5p, hsa-miR-519e-5p, hsa-miR-760, hsa-miR-8083, hsa-miR-616-3p,
hsa-miR-2861, hsa-miR-6724-5p, hsa-miR-1827, hsa-miR-378d, hsa-miR-1296-3p, hsa-miR-320e, hsa-miR-193b-3p, hsa-miR-6874-5p, hsa-miR-128-2-5p, hsa-miR-216a-5p, hsa-miR-548as-3p, hsa-miR-4786-5p, hsa-miR-644a, hsa-miR-302a-3p, hsa-miR-32-3p, hsa-miR-3191-3p, hsa-miR-597-3p, hsa-miR-188-5p, hsa-miR-6513-5p, hsa-miR-6130, hsa-miR-5699-5p, hsa-miR-876-5p, hsa-miR-7106-3p, hsa-let-7g-3p, hsa-miR-1272,
hsa-miR-216a-3p, hsa-miR-142-3p, hsa-miR-4524a-3p, hsa-miR-4732-3p, hsa-miR-187-5p, hsa-miR-1238-5p, hsa-miR-544a, hsa-miR-5008-5p, hsa-miR-5683, hsa-miR-6799-5p, hsa-miR-6839-5p, hsa-miR-3157-5p, hsa-miR-1237-5p, hsa-miR-3144-5p, hsa-miR-450a-5p, hsa-miR-5590-3p, hsa-miR-6759-3p, hsa-miR-500b-3p, hsa-miR-1261, hsa-miR-1304-5p, hsa-miR-4782-5p, hsa-miR-6506-5p, hsa-miR-519e-3p, hsa-miR-3162-5p, hsa-miR-423-5p,
hsa-miR-4699-3p, hsa-miR-133b, hsa-miR-1290, hsa-miR-374a-5p, hsa-miR-665, hsa-miR-640, hsa-miR-587, hsa-miR-4307, hsa-miR-1825, hsa-miR-4709-5p, hsa-miR-1307-3p, hsa-miR-3675-3p, hsa-miR-93-5p, hsa-miR-27a-3p, hsa-miR-625-5p, hsa-miR-548ah-3p, hsa-miR-4726-3p, hsa-miR-6878-3p, hsa-miR-154-5p, hsa-miR-4737, hsa-miR-4284, hsa-miR-4768-3p, hsa-miR-34a-5p, hsa-miR-4688, hsa-miR-490-3p,
hsa-miR-6831-5p, hsa-miR-1255a, hsa-miR-4703-5p, hsa-miR-6801-5p, hsa-miR-6845-5p, hsa-miR-4787-5p, hsa-miR-6740-5p, hsa-miR-1538, hsa-miR-6728-5p, hsa-miR-4755-5p, hsa-miR-125a-5p, hsa-miR-1972, hsa-miR-4436a, hsa-miR-6783-3p, hsa-miR-367-3p, hsa-miR-3622a-5p, hsa-miR-203a-3p, hsa-miR-1229-3p, hsa-miR-10a-3p, hsa-miR-514a-5p, hsa-miR-32-5p, hsa-miR-4326, hsa-miR-143-3p, hsa-miR-4294, hsa-miR-181b-2-3p,
hsa-let-7b-5p, hsa-miR-525-3p, hsa-miR-5706, hsa-miR-3167, hsa-miR-6864-5p, hsa-miR-523-3p, hsa-miR-6766-5p, hsa-miR-192-5p, hsa-miR-6747-5p, hsa-miR-6877-3p, hsa-miR-5003-3p, hsa-miR-2909, hsa-miR-454-3p, hsa-miR-3151-5p, hsa-miR-6751-5p, hsa-miR-29b-3p, hsa-miR-3184-3p, hsa-miR-4652-5p, hsa-miR-6882-3p, hsa-miR-1268b, hsa-miR-4773, hsa-miR-3187-3p, hsa-miR-3614-5p, hsa-miR-7112-3p, hsa-miR-561-5p,
hsa-miR-1185-5p, hsa-miR-320c, hsa-miR-877-3p, hsa-miR-595, hsa-miR-548v, hsa-miR-6866-5p, hsa-miR-4723-5p, hsa-miR-485-5p, hsa-miR-4487, hsa-miR-4691-3p, hsa-miR-3065-5p, hsa-miR-4524b-5p, hsa-miR-1273h-5p, hsa-miR-3138, hsa-miR-6781-3p, hsa-miR-125a-3p, hsa-miR-7150, hsa-miR-615-3p, hsa-miR-4653-5p, hsa-miR-508-5p, hsa-miR-31-5p, hsa-miR-524-5p, hsa-miR-7153-5p, hsa-miR-583, hsa-miR-6737-5p,
hsa-miR-6874-3p, hsa-miR-6775-3p, hsa-miR-593-3p, hsa-miR-5571-5p, hsa-miR-6764-3p, hsa-miR-346, hsa-miR-4745-3p, hsa-miR-7975, hsa-miR-4667-3p, hsa-miR-7974, hsa-miR-98-5p, hsa-miR-6798-5p, hsa-miR-6752-5p, hsa-miR-520a-3p, hsa-miR-3617-5p, hsa-miR-4310, hsa-miR-33a-5p, hsa-miR-6736-3p, hsa-miR-6783-5p, hsa-miR-450a-1-3p, hsa-miR-885-3p, hsa-miR-1273h-3p, hsa-miR-5187-5p, hsa-miR-6804-5p, hsa-miR-3689b-3p,
hsa-miR-7-5p, hsa-miR-769-3p, hsa-miR-1294, hsa-miR-130a-3p, hsa-miR-1914-3p, hsa-miR-340-5p, hsa-miR-2467-5p, hsa-miR-129-2-3p, hsa-miR-3682-5p, hsa-miR-484, hsa-miR-4465, hsa-miR-5694, hsa-miR-7110-3p, hsa-miR-4524b-3p, hsa-miR-4704-3p, hsa-miR-5587-5p, hsa-miR-5787, hsa-miR-7-2-3p, hsa-miR-3974, hsa-miR-1-5p, hsa-miR-8059, hsa-miR-6503-5p, hsa-miR-6765-5p, hsa-miR-338-3p, hsa-miR-1297,
hsa-miR-4644, hsa-miR-588, hsa-miR-4458, hsa-miR-6892-3p, hsa-miR-6730-5p, hsa-miR-1266-3p, hsa-miR-106a-3p, hsa-miR-6832-5p, hsa-miR-296-3p, hsa-miR-141-3p, hsa-miR-744-3p, hsa-miR-4507, hsa-miR-1251-3p, hsa-miR-2467-3p, hsa-miR-6731-3p, hsa-miR-4659a-3p, hsa-miR-205-3p, hsa-miR-562, hsa-miR-626, hsa-miR-320a-3p, hsa-miR-532-3p, hsa-miR-658, hsa-miR-4706, hsa-miR-3116, hsa-miR-6888-5p,
hsa-miR-218-2-3p, hsa-miR-497-5p, hsa-miR-3622a-3p, hsa-miR-6774-3p, hsa-miR-509-5p, hsa-miR-6793-5p, hsa-miR-4523, hsa-miR-541-3p, hsa-miR-6867-3p, hsa-miR-5582-3p, hsa-miR-6859-5p, hsa-miR-4750-5p, hsa-miR-182-5p, hsa-miR-4749-5p, hsa-miR-374b-5p, hsa-miR-6829-3p, hsa-miR-4273, hsa-miR-4418, hsa-miR-29a-3p, hsa-miR-8063, hsa-miR-6888-3p, hsa-miR-6824-3p, hsa-miR-219b-5p, hsa-miR-7515, hsa-miR-548j-3p,
hsa-miR-10b-5p, hsa-miR-569, hsa-miR-410-3p, hsa-miR-1281, hsa-miR-4690-5p, hsa-miR-3929, hsa-miR-1205, hsa-miR-6744-3p, hsa-miR-216b-3p, hsa-miR-506-5p, hsa-miR-6863, hsa-miR-219a-5p, hsa-miR-8071, hsa-miR-5010-3p, hsa-miR-6860, hsa-miR-1250-3p, hsa-miR-6882-5p, hsa-miR-4728-5p, hsa-miR-3174, hsa-miR-4753-3p, hsa-miR-934, hsa-miR-491-3p, hsa-miR-152-3p, hsa-miR-3166, hsa-miR-1287-5p,
hsa-miR-942-5p, hsa-miR-6773-5p, hsa-miR-140-3p, hsa-miR-133a-3p, hsa-miR-589-5p, hsa-miR-5197-3p, hsa-miR-597-5p, hsa-miR-148a-5p, hsa-miR-148b-5p, hsa-miR-520e-3p, hsa-miR-1275, hsa-miR-1302, hsa-miR-6814-5p, hsa-miR-552-3p, hsa-miR-1267, hsa-miR-624-3p, hsa-miR-3685, hsa-miR-185-3p, hsa-miR-6866-3p, hsa-miR-4254, hsa-miR-186-3p, hsa-miR-6133, hsa-miR-130a-5p, hsa-miR-4316, hsa-miR-4693-3p,
hsa-miR-3913-5p, hsa-miR-3925-3p, hsa-miR-1908-5p, hsa-miR-449b-3p, hsa-miR-6081, hsa-miR-1243, hsa-miR-219a-1-3p, hsa-miR-6514-3p, hsa-miR-215-3p, hsa-miR-208a-5p, hsa-miR-890, hsa-miR-8084, hsa-miR-4670-3p, hsa-miR-6800-3p, hsa-miR-7854-3p, hsa-miR-3153, hsa-miR-323b-3p, hsa-miR-4735-5p, hsa-miR-4433a-3p, hsa-miR-6881-3p, hsa-miR-3714, hsa-miR-8053, hsa-miR-4762-3p, hsa-miR-2113, hsa-miR-3605-5p,
hsa-miR-4779, hsa-miR-3942-3p, hsa-miR-4312, hsa-miR-4448, hsa-miR-4270, hsa-miR-155-5p, hsa-miR-4804-3p, hsa-miR-4714-3p, hsa-miR-4534, hsa-miR-448, hsa-miR-1288-3p, hsa-miR-8066, hsa-miR-15b-3p, hsa-miR-4729, hsa-miR-1262, hsa-miR-6079, hsa-miR-4716-3p, hsa-miR-6499-3p, hsa-miR-181d-5p, hsa-miR-6793-3p, hsa-miR-4662b, hsa-miR-921, hsa-miR-6512-3p, hsa-miR-520d-3p, hsa-miR-29a-5p,
hsa-miR-4659b-3p, hsa-miR-3177-5p, hsa-miR-6813-5p, hsa-miR-676-3p, hsa-miR-2053, hsa-miR-190a-3p, hsa-miR-4272, hsa-miR-4764-3p, hsa-miR-6815-5p, hsa-miR-3928-5p, hsa-miR-887-5p, hsa-miR-1253, hsa-miR-6843-3p, hsa-miR-4711-5p, hsa-miR-3926, hsa-miR-5682, hsa-miR-922, hsa-miR-6734-3p, hsa-miR-522-3p, hsa-miR-6738-5p, hsa-miR-6792-5p, hsa-miR-6853-5p, hsa-miR-196b-5p, hsa-miR-6789-3p, hsa-miR-218-5p,
hsa-miR-409-3p, hsa-miR-203b-3p, hsa-miR-4731-3p, hsa-miR-4708-5p, hsa-miR-4282, hsa-miR-4685-5p, hsa-miR-3133, hsa-miR-500a-3p, hsa-miR-1471, hsa-miR-4772-3p, hsa-miR-424-3p, hsa-miR-4325, hsa-miR-4668-3p, hsa-miR-561-3p, hsa-miR-548az-3p, hsa-miR-6756-5p, hsa-miR-891b, hsa-miR-6778-5p, hsa-miR-301a-3p, hsa-miR-302b-3p, hsa-miR-200c-5p, hsa-miR-6740-3p, hsa-miR-302b-5p, hsa-miR-103b, hsa-miR-4742-3p,
hsa-miR-4648, hsa-miR-3689b-5p, hsa-miR-3198, hsa-miR-6832-3p, hsa-miR-7160-5p, hsa-miR-5680, hsa-miR-501-3p, hsa-miR-623, hsa-miR-3666, hsa-miR-6824-5p, hsa-miR-4751, hsa-miR-3148, hsa-miR-604, hsa-miR-27b-5p, hsa-miR-513b-5p, hsa-miR-4740-3p, hsa-miR-4695-3p, hsa-miR-875-3p, hsa-miR-4650-3p, hsa-miR-6821-3p, hsa-miR-4505, hsa-miR-4525, hsa-miR-3620-3p, hsa-miR-877-5p, hsa-miR-505-3p,
hsa-miR-4484, hsa-miR-224-5p, hsa-miR-6814-3p, hsa-miR-6880-5p, hsa-miR-548aq-3p, hsa-miR-6762-5p, hsa-miR-6780b-3p, hsa-miR-1912-3p, hsa-miR-338-5p, hsa-miR-1291, hsa-miR-5000-5p, hsa-miR-6764-5p, hsa-miR-6134, hsa-miR-126-5p, hsa-miR-3140-3p, hsa-miR-941, hsa-miR-329-3p, hsa-miR-647, hsa-miR-4425, hsa-miR-6085, hsa-miR-550b-2-5p, hsa-miR-323a-5p, hsa-miR-5003-5p, hsa-miR-6507-3p, hsa-miR-4660,
hsa-miR-4498, hsa-miR-23b-5p, hsa-miR-487a-3p, hsa-miR-4449, hsa-miR-3622b-3p, hsa-miR-3145-5p, hsa-miR-2054, hsa-miR-6834-3p, hsa-miR-589-3p, hsa-miR-4436b-5p, hsa-miR-4319, hsa-miR-582-3p, hsa-miR-373-3p, hsa-miR-335-5p, hsa-miR-4756-5p, hsa-miR-6873-3p, hsa-miR-4530, hsa-miR-490-5p, hsa-miR-7159-3p, hsa-miR-370-5p, hsa-miR-5004-5p, hsa-miR-548bb-3p, hsa-miR-6515-5p, hsa-miR-6732-5p, hsa-miR-6743-5p,
hsa-miR-3125, hsa-miR-3155b, hsa-miR-642a-3p, hsa-miR-4263, hsa-miR-181c-3p, hsa-miR-5187-3p, hsa-miR-8055, hsa-miR-5571-3p, hsa-miR-29c-3p, hsa-miR-4633-5p, hsa-miR-624-5p, hsa-miR-4301, hsa-miR-6782-5p, hsa-miR-7160-3p, hsa-miR-20b-3p, hsa-miR-425-5p, hsa-miR-4472, hsa-miR-145-5p, hsa-miR-519b-3p, hsa-miR-302a-5p, hsa-miR-885-5p, hsa-miR-2682-5p, hsa-miR-365b-3p, hsa-miR-302f, hsa-miR-4322,
hsa-miR-504-3p, hsa-miR-3941, hsa-miR-1185-2-3p, hsa-miR-378a-5p, hsa-miR-1257, hsa-miR-1910-3p, hsa-miR-548e-5p, hsa-miR-3186-3p, hsa-miR-140-5p, hsa-miR-203a-5p, hsa-miR-527, hsa-miR-6746-5p, hsa-miR-1245b-3p, hsa-miR-4500, hsa-miR-302c-3p, hsa-miR-6871-3p, hsa-miR-186-5p, hsa-miR-4700-5p, hsa-miR-130b-3p, hsa-miR-6810-5p, hsa-miR-150-5p, hsa-miR-1324, hsa-miR-4666b, hsa-miR-330-3p, hsa-miR-7847-3p,
hsa-miR-7110-5p, hsa-miR-548g-5p, hsa-miR-4295, hsa-miR-653-3p, hsa-miR-5685, hsa-miR-6780a-5p, hsa-miR-887-3p, hsa-miR-1913, hsa-miR-6788-5p, hsa-miR-7159-5p, hsa-miR-1236-3p, hsa-miR-3606-3p, hsa-miR-4665-5p, hsa-miR-1909-5p, hsa-miR-4446-5p, hsa-miR-1305, hsa-miR-4672, hsa-miR-3682-3p, hsa-miR-93-3p, hsa-let-7c-3p, hsa-miR-4528, hsa-miR-106b-3p, hsa-miR-488-5p, hsa-miR-19b-3p, hsa-miR-5011-5p,
hsa-miR-378h, hsa-miR-4438, hsa-miR-6809-3p, hsa-miR-4430, hsa-miR-371a-5p, hsa-miR-6811-5p, hsa-miR-4251, hsa-miR-3940-5p, hsa-miR-548h-3p, hsa-miR-1910-5p, hsa-miR-519d-3p, hsa-miR-3689a-5p, hsa-miR-6797-5p, hsa-miR-6774-5p, hsa-miR-6742-5p, hsa-miR-516b-5p, hsa-miR-4775, hsa-miR-542-3p, hsa-miR-3936, hsa-miR-3154, hsa-miR-4795-3p, hsa-miR-4649-5p, hsa-miR-23c, hsa-miR-6511b-5p, hsa-miR-4261,
hsa-miR-4508, hsa-miR-6747-3p, hsa-miR-23b-3p, hsa-miR-361-5p, hsa-miR-513a-5p, hsa-miR-3123, hsa-miR-122b-5p, hsa-miR-4478, hsa-miR-498-5p, hsa-miR-4682, hsa-miR-3163, hsa-miR-3617-3p, hsa-miR-6856-5p, hsa-miR-4634, hsa-miR-4434, hsa-miR-3609, hsa-miR-3928-3p, hsa-miR-6733-3p, hsa-miR-30b-5p, hsa-miR-548m, hsa-miR-1276, hsa-miR-6794-3p, hsa-miR-2114-5p, hsa-miR-4802-5p, hsa-miR-6883-3p,
hsa-miR-4518, hsa-miR-5692a, hsa-miR-134-3p, hsa-miR-208b-5p, hsa-miR-4651, hsa-miR-940, hsa-miR-4423-3p, hsa-miR-216b-5p, hsa-miR-3199, hsa-miR-4664-5p, hsa-miR-20b-5p, hsa-miR-146b-5p, hsa-miR-6500-3p, hsa-miR-5001-5p, hsa-miR-6784-3p, hsa-miR-5701, hsa-miR-181d-3p, hsa-miR-8070, hsa-miR-92a-3p, hsa-miR-4637, hsa-miR-122-3p, hsa-miR-6732-3p, hsa-miR-2681-5p, hsa-miR-7702, hsa-miR-4426,
hsa-miR-6766-3p, hsa-miR-590-5p, hsa-miR-3129-5p, hsa-miR-323a-3p, hsa-miR-4747-5p, hsa-miR-30a-5p, hsa-miR-6757-5p, hsa-miR-196a-3p, hsa-miR-580-3p, hsa-miR-3149, hsa-miR-4268, hsa-miR-8085, hsa-miR-548s, hsa-miR-1343-5p, hsa-miR-6089, hsa-miR-1289, hsa-miR-937-5p, hsa-miR-3173-3p, hsa-miR-135a-5p, hsa-miR-3129-3p, hsa-miR-646, hsa-miR-6501-5p, hsa-miR-3130-5p, hsa-miR-6504-5p, hsa-miR-1266-5p,
hsa-miR-759, hsa-miR-620, hsa-miR-6848-3p, hsa-miR-342-3p, hsa-miR-6870-5p, hsa-miR-4743-5p, hsa-miR-302c-5p, hsa-miR-2355-3p, hsa-miR-3940-3p, hsa-miR-8485, hsa-miR-551b-5p, hsa-miR-5699-3p, hsa-miR-6507-5p, hsa-miR-6715b-3p, hsa-miR-4432, hsa-miR-4769-5p, hsa-miR-4537, hsa-miR-1303, hsa-miR-4654, hsa-miR-139-5p, hsa-miR-3681-5p, hsa-miR-488-3p, hsa-miR-3921, hsa-miR-939-5p, hsa-miR-103a-3p,
hsa-miR-378g, hsa-miR-5186, hsa-miR-3194-5p, hsa-miR-5695, hsa-miR-30e-5p, hsa-miR-3161, hsa-miR-1286, hsa-miR-1249-5p, hsa-miR-6862-3p, hsa-miR-3652, hsa-miR-4493, hsa-miR-4527, hsa-miR-4748, hsa-miR-4662a-5p, hsa-miR-3672, hsa-miR-6846-5p, hsa-miR-4795-5p, hsa-miR-429, hsa-miR-4752, hsa-miR-496, hsa-miR-572, hsa-miR-520g-3p, hsa-miR-651-3p, hsa-miR-5047, hsa-miR-3689f,
hsa-miR-3613-3p, hsa-miR-6787-5p, hsa-miR-6124, hsa-miR-5684, hsa-miR-7973, hsa-miR-450b-5p, hsa-miR-2277-5p, hsa-miR-6833-5p, hsa-miR-5681a, hsa-miR-4743-3p, hsa-miR-6852-5p, hsa-miR-4255, hsa-miR-6792-3p, hsa-miR-552-5p, hsa-miR-20a-3p, hsa-miR-548e-3p, hsa-miR-1264, hsa-miR-10a-5p, hsa-miR-3975, hsa-miR-5196-5p, hsa-miR-4653-3p, hsa-miR-4446-3p, hsa-miR-7853-5p, hsa-miR-518c-5p, hsa-miR-6775-5p,
hsa-miR-4477b, hsa-miR-4292, hsa-miR-124-3p, hsa-miR-9-5p, hsa-miR-6812-3p, hsa-miR-664b-5p, hsa-miR-3189-5p, hsa-miR-136-3p, hsa-miR-199a-3p, hsa-miR-423-3p, hsa-miR-548l, hsa-miR-6889-5p, hsa-miR-18a-5p, hsa-miR-3620-5p, hsa-miR-627-3p, hsa-miR-1185-1-3p, hsa-miR-516a-5p, hsa-miR-4733-5p, hsa-miR-892b, hsa-miR-585-5p, hsa-miR-6790-5p, hsa-miR-345-3p, hsa-miR-582-5p, hsa-miR-6745, hsa-miR-23a-5p,
hsa-miR-1227-3p, hsa-miR-193b-5p, hsa-miR-4661-3p, hsa-miR-4468, hsa-miR-944, hsa-miR-24-3p, hsa-miR-4488, hsa-miR-5004-3p, hsa-miR-148b-3p, hsa-miR-154-3p, hsa-miR-6887-3p, hsa-miR-4311, hsa-miR-4781-5p, hsa-miR-6858-5p, hsa-miR-3606-5p, hsa-miR-106b-5p, hsa-miR-4713-3p, hsa-miR-512-5p, hsa-miR-8072, hsa-miR-526b-5p, hsa-miR-3605-3p, hsa-miR-4658, hsa-miR-4635, hsa-miR-664a-5p, hsa-miR-4771,
hsa-miR-4531, hsa-miR-128-1-5p, hsa-miR-8069, hsa-miR-4675, hsa-miR-563, hsa-miR-7151-5p, hsa-miR-4476, hsa-miR-6733-5p, hsa-miR-6830-5p, hsa-miR-3912-5p, hsa-miR-6815-3p, hsa-miR-7161-5p, hsa-miR-432-5p, hsa-miR-1184, hsa-miR-7113-5p, hsa-miR-4524a-5p, hsa-miR-6128, hsa-miR-1233-5p, hsa-miR-762, hsa-miR-6885-3p, hsa-miR-1304-3p, hsa-miR-4696, hsa-miR-4746-3p, hsa-miR-761, hsa-miR-656-5p,
hsa-miR-936, hsa-miR-4724-5p, hsa-miR-6125, hsa-miR-3191-5p, hsa-miR-5006-3p, hsa-miR-147b-3p, hsa-miR-3668, hsa-miR-3183, hsa-miR-8087, hsa-miR-608, hsa-miR-4516, hsa-miR-5189-5p, hsa-miR-4266, hsa-miR-1183, hsa-miR-642b-3p, hsa-miR-520c-3p, hsa-miR-33b-3p, hsa-miR-4453, hsa-miR-361-3p, hsa-miR-3158-5p, hsa-miR-378a-3p, hsa-miR-1322, hsa-miR-4451, hsa-miR-1277-5p, hsa-miR-147a,
hsa-miR-6768-5p, hsa-miR-5000-3p, hsa-miR-4638-3p, hsa-miR-34b-3p, hsa-miR-30c-1-3p, hsa-miR-30c-2-3p, hsa-miR-1295b-5p, hsa-miR-510-5p, hsa-miR-96-3p, hsa-miR-514a-3p, hsa-miR-4455, hsa-miR-4801, hsa-miR-223-5p, hsa-miR-8082, hsa-miR-5588-3p, hsa-miR-4781-3p, hsa-miR-7845-5p, hsa-miR-3160-3p, hsa-miR-6835-5p, hsa-miR-454-5p, hsa-miR-4778-3p, hsa-miR-6867-5p, hsa-miR-206, hsa-miR-4731-5p, hsa-miR-6802-5p,
hsa-miR-648, hsa-miR-499b-3p, hsa-miR-7152-5p, hsa-miR-6862-5p, hsa-miR-4714-5p, hsa-miR-30c-5p, hsa-miR-510-3p, hsa-miR-5007-3p, hsa-miR-4645-5p, hsa-miR-6883-5p, hsa-miR-4313, hsa-miR-892c-3p, hsa-miR-6834-5p, hsa-miR-6852-3p, hsa-miR-5703, hsa-miR-584-5p, hsa-miR-571, hsa-miR-1273c, hsa-miR-3689a-3p, hsa-miR-211-5p, hsa-miR-1260a, hsa-miR-548ar-3p, hsa-miR-95-3p, hsa-miR-4789-5p, hsa-miR-16-5p
